# progressive muscular dystrophy

Organism: Homo sapiens
Source: GenCC gene-disease validity submissions

Genes (2):
- DMD (dystrophin): definitive (x-linked, ClinGen) PMID:1577476 PMID:1601417; strong (x-linked, PanelApp Australia) PMID:20301298
- SMDT1 (single-pass membrane protein with aspartate rich tail 1): limited (autosomal recessive, LiferaOmics) PMID:28600779 PMID:37454773

Identifier: MONDO:0016106
